Regulator: Nmi (N-myc (and STAT) interactor)
Species: Mus musculus
Database: RegNetwork

Targets (4):
- Gbp3 (guanylate binding protein 3)
- Ifi35 (interferon-induced protein 35)
- Ifih1 (interferon induced with helicase C domain 1)
- Plekho1 (pleckstrin homology domain containing O1)
